Organism: Saccharomyces cerevisiae S288C
Source: Saccharomyces Genome Database phenotype annotations

Genes whose perturbation gives this phenotype (14):
- YKL069W (L-methionine (R)-S-oxide reductase): null, homozygous diploid, decreased growth rate relative to wt after mycotoxin treatment; relative growth rate increased by pr PMID:32229167
- YAP1 (DNA-binding transcription factor YAP1): null, homozygous diploid, decreased growth rate relative to wt after mycotoxin treatment; relative growth rate increased by pr PMID:32229167
- TRR2 (thioredoxin-disulfide reductase TRR2): null, homozygous diploid, decreased growth rate relative to wt after mycotoxin treatment; relative growth rate increased by pr PMID:32229167
- AFT2 (Aft2p): null, homozygous diploid, decreased growth rate relative to wt after mycotoxin treatment; relative growth rate increased by pr PMID:32229167
- RPL22A (60S ribosomal protein eL22 RPL22A): null, homozygous diploid, decreased growth rate relative to wt after mycotoxin treatment; relative growth rate increased by pr PMID:32229167
- MDL1 (ATP-binding cassette permease MDL1): null, homozygous diploid, decreased growth rate relative to wt after mycotoxin treatment; relative growth rate increased by pr PMID:32229167
- CSR1 (Csr1p): null, homozygous diploid, decreased growth rate relative to wt after mycotoxin treatment; relative growth rate increased by pr PMID:32229167
- ALO1 (D-arabinono-1,4-lactone oxidase): null, homozygous diploid, decreased growth rate relative to wt after mycotoxin treatment; relative growth rate increased by pr PMID:32229167
- GPX1 (glutathione peroxidase GPX1): null, homozygous diploid, decreased growth rate relative to wt after mycotoxin treatment; relative growth rate increased by pr PMID:32229167
- RPE1 (ribulose-phosphate 3-epimerase RPE1): null, homozygous diploid, decreased growth rate relative to wt after mycotoxin treatment; relative growth rate increased by pr PMID:32229167
- SRX1 (sulfiredoxin): null, homozygous diploid, decreased growth rate relative to wt after mycotoxin treatment; relative growth rate increased by pr PMID:32229167
- PRX1 (thioredoxin peroxidase PRX1): null, homozygous diploid, decreased growth rate relative to wt after mycotoxin treatment; relative growth rate increased by pr PMID:32229167
- TSA1 (thioredoxin peroxidase TSA1): null, homozygous diploid, decreased growth rate relative to wt after mycotoxin treatment; relative growth rate increased by pr PMID:32229167
- CCS1 (copper chaperone CCS1): null, homozygous diploid, decreased growth rate relative to wt after mycotoxin treatment; relative growth rate increased by pr PMID:32229167

Phenotype: resistance to chemicals: decreased (15-acetyldeoxynivalenol)
Parent terms: is a resistance to chemicals: decreased
